positive regulation of triglyceride metabolic process
Canis lupus familiaris, Gene Ontology annotations

Any process that increases the frequency, rate or extent of the chemical reactions and pathways involving triglyceride, any triester of glycerol.

Identifier: GO:0090208
Parent terms: is a positive regulation of lipid metabolic process; is a regulation of triglyceride metabolic process
Regulates: positively regulates triglyceride metabolic process
Child terms with annotated genes: positive regulation of triglyceride biosynthetic process (3); positive regulation of triglyceride catabolic process (7)
Aspect: biological process
Evidence codes: IEA electronic annotation

Genes annotated directly (1):
- APOH (apolipoprotein H): involved in, IEA

Further genes annotated to more specific terms (10):
ABHD5 APOA4 APOA5 APOC2 CNEP1R1 CTDNEP1 DAGLB PLIN5 PNPLA2 PRKACA
